PMC6279925 F4
Homo sapiens, Enrichr library PFOCR Pathways 2023

Study: PMC6279925
Set type: genes read from a pathway figure of a published paper
Resource: https://pfocr.wikipathways.org/

Genes (60):
- MAFF (MAF bZIP transcription factor F)
- CRTC1 (CREB regulated transcription coactivator 1)
- GDF15 (growth differentiation factor 15)
- MACROH2A1 (macroH2A.1 histone)
- DUSP6 (dual specificity phosphatase 6)
- AHCY (adenosylhomocysteinase)
- PTCH2 (patched 2)
- PROM2 (prominin 2)
- OGDH (oxoglutarate dehydrogenase)
- STXBP4 (syntaxin binding protein 4)
- SLC25A4 (solute carrier family 25 member 4)
- PPARD (peroxisome proliferator activated receptor delta)
- MOBP (myelin associated oligodendrocyte basic protein)
- CDC34 (cell division cycle 34, ubiquitin conjugating enzyme)
- SELP (selectin P)
- PPP1CA (protein phosphatase 1 catalytic subunit alpha)
- CFLAR (CASP8 and FADD like apoptosis regulator)
- PKM (pyruvate kinase M1/2)
- IL27 (interleukin 27)
- NDUFS2 (NADH:ubiquinone oxidoreductase core subunit S2)
- PPFIA4 (PPFI scaffold protein A4)
- BLMH (bleomycin hydrolase)
- NTS (neurotensin)
- ADCY3 (adenylate cyclase 3)
- CAMK4 (calcium/calmodulin dependent protein kinase IV)
- TACR2 (tachykinin receptor 2)
- CAMKK2 (calcium/calmodulin dependent protein kinase kinase 2)
- SUMO1 (small ubiquitin like modifier 1)
- SNX2 (sorting nexin 2)
- VEGFA (vascular endothelial growth factor A)
- FZD3 (frizzled class receptor 3)
- ANAPC4 (anaphase promoting complex subunit 4)
- IL2RB (interleukin 2 receptor subunit beta)
- DPYSL2 (dihydropyrimidinase like 2)
- PIK3C2G (phosphatidylinositol-4-phosphate 3-kinase catalytic subunit type 2 gamma)
- DAXX (death domain associated protein)
- FTO (FTO alpha-ketoglutarate dependent dioxygenase)
- NUDT12 (nudix hydrolase 12)
- MPG (N-methylpurine DNA glycosylase)
- GPHN (gephyrin)
- ISLR (immunoglobulin superfamily containing leucine rich repeat)
- GCNT1 (glucosaminyl (N-acetyl) transferase 1)
- PIWIL2 (piwi like RNA-mediated gene silencing 2)
- WASF3 (WASP family member 3)
- PIGM (phosphatidylinositol glycan anchor biosynthesis class M)
- LARS1 (leucyl-tRNA synthetase 1)
- SFRP2 (secreted frizzled related protein 2)
- SH3GL3 (SH3 domain containing GRB2 like 3, endophilin A3)
- TRPC7 (transient receptor potential cation channel subfamily C member 7)
- CYP19A1 (cytochrome P450 family 19 subfamily A member 1)
- CLK2 (CDC like kinase 2)
- FAAP24 (FA core complex associated protein 24)
- KCNJ2 (potassium inwardly rectifying channel subfamily J member 2)
- UGT2A1 (UDP glucuronosyltransferase family 2 member A1 complex locus)
- XCR1 (X-C motif chemokine receptor 1)
- IGFBP7 (insulin like growth factor binding protein 7)
- GRAP (GRB2 related adaptor protein)
- MAPK14 (mitogen-activated protein kinase 14)
- CTPS2 (CTP synthase 2)
- NFKBIE (NFKB inhibitor epsilon)
